Organism: Homo sapiens
Source: ChEA3 tissue library, endocrine glands
Content: genes co-expressed with the factor in samples of this tissue

Co-expressed genes (300):
VAC14, SYS1, TRMT61A, DRC2, CTU1, MPP3, PRNP, NR1D2, PHF8, DHX34, ZSWIM4, SQSTM1, ZNF787, TP53TG5, SMCR8, MAFG, NUP98, MID1, MED1, ZNF670, ZNF473, MOB3C, ZBTB26, USP36, CELF1,
LITAF, TENT4A, RNF19B, AMOTL2, ATP13A3, SP4, ELL2, PXDC1, LSM14B, DOK5, TBC1D22B, KLHL26, ZSWIM6, AFTPH, CBX4, FOXD1, UBTD2, ZBTB2, SLFNL1, TMBIM6, HIVEP2, LRRC8E, BAIAP2, MOB2, PALM2AKAP2,
EPHB2, VPS18, CLCF1, YTHDF1, CAVIN1, MAPKAPK2, PATL1, ITPRIP, CEP295NL, NOP9, SEC16A, SACK1G, ZBTB21, UBE2Z, EPG5, DOHH, MYSM1, TSC22D2, SLC35A2, ADNP2, TOR1B, ZBTB6, XAB2, TPBG, MMGT1,
MAPRE1, ETF1, RNF114, CCNT1, ILRUN, ELL, POLR3D, MAP3K9, PWWP2A, CRY1, SZRD1, ZNF335, FUBP1, SERTAD2, SYMPK, FTH1P15, GATAD2B, GPR176, ULBP2, SH3RF1, ZNF35, MAPK6, RBM12, UBALD2, CNNM4,
RP11-18B3.2, MAP3K4, RFX1, CBX5P1, ZNF263, SART3, RBM27, TXLNG, ERF, MBD1, TMED7-TICAM2, CTD-2010I16.1, CTDP1, ATXN1L, BACH1, FAM186B, TIFA, SHB, ANKRD50, TRIM28, NCOA3, GCNT7, VEZF1, KCNK1, INO80,
CREBRF, NFIL3, DKK1, OSBPL8, SF3A2, NAA11, C15orf62, AC093616.4, ZBTB33, MAFK, FEM1C, NCS1, RP5-1049G16.4, FAM168B, ADORA2B, FOXJ3, COLEC10, PER3, KDM6B, ZNF654, POFUT2, ADAM20P3, FKBP15, SNAI1, PLAGL2,
ZSCAN20, B3GNT5, UBR4, NAP1L4P1, DUSP3, TNFSF9, TFAP2E, MTF1, TLCD3A, OSER1, MAGEA3, IL24, TTI1, ITPRID2, GEM, KMT5A, HNRNPK, NBPF19, TRIP6, RAB3B, CBL, NEMP1, PPP1R15B, CSRNP1, EIF3FP1,
LEMD3, HEXB, TRIML1, RBM19, MARK2P8, CLDND1, M6PR, RP11-78F17.3, GLI3, SIRT1, CHD1, SKI, FHIP1A, MTND5P26, ANO3, TRAPPC10, RPRD1B, PI4K2A, SPAG9, CABLES2, TRIM62, CNTROB, CDK5R1, AC133644.3, STX3,
AC068491.3, MAPK6P3, ADAT3, EPHA2, GPBP1L1, ZNF202, PPAN-P2RY11, DIDO1, BUD13, OTUD3, CTD-2540L5.9, TFF2, GAD2, SLC7A6OS, GNA13, RBM15, RNF169, ZNF878, IQCJ-SCHIP1, TCF20, AC002075.3, TIGD2, ZFYVE1, ENTPD7, PHLDA2,
NGF, SRP72P2, CDR2, ZNF155, RELT, PALS1, ZBTB11, LVRN, AXIN1, RRAGC, SLC39A14, HIF1A, IRF7, TRPC4AP, RP11-529H22.1, ARCN1, KDSR, RP11-536L3.4, SIK3, ARL8B, ZNF800, RP11-59E19.3, LARP1B, KLHL21, MEX3B,
ACTR5, GABRQ, SH2D5, RNF175, ATG2A, CEBPB, CEP72, SYNJ1, PPP2R2A, CCDC93, DAPK3, HNRNPA3P9, CD164, ZNF653, MEX3C, UHRF2, TAF4B, SENP1, ZC3H11A, ZBTB43, ZNF280A, HECA, CLTC, COX6A1P2, MXD1,
TNFRSF12A, WAC, IL13RA2, RABGAP1, ZBTB40, ZNF281, TMEM222, SOCS6, PRDM10, REST, PLEKHM2, CHD8, RP11-551G24.2, CYTH3, CCN1, RPS6KA1, PHF1, SLAIN2, LAMP2, PUM1, SWAP70, MAGEA2, MMP3, SRFBP1, RNF103-CHMP3

Transcription factor: GMEB2 (glucocorticoid modulatory element binding protein 2)
